# hsa-miR-4720-3p

Organism: Homo sapiens
Source: Harmonizome dataset TargetScan Predicted Nonconserved microRNA Targets
Set type: microRNA
Association: target gene-microRNA associations predicted using nonconserved miRNA seed sequences
Measurement: association by computational motif search

Genes (345):
DSCC1, GABRP, KYNU, ATP11C, MCUR1, ERLIN2, CT62, USP48, LRCH3, COG2, DLC1, TMEM123, AQP4, SLC7A9, PBK, CCDC47, CSN2, MCM9, ARG1, BLOC1S3, DUT, SSR3, ADAM20, PF4V1, IGF2BP3,
ZNF716, SLC2A13, LOC100505549, EOMES, EIF4E1B, RAB21, SMN2, SMN1, EIF2AK1, EFEMP1, ICOS, FH, MCMDC2, FREM1, LIN54, TM4SF18, EXOC1, HDAC9, ACO2, ID4, UBTD2, FAM168A, CENPN, MSTN, PXDNL,
EYA4, NOS3, IMPG2, DUSP1, BMS1, SPATS2L, CENPS, AMBN, ACADM, CDC25A, COLEC12, PTPN2, SCARA3, RIOK2, GDA, LGSN, CDK2AP1, FOXC1, RPSA, CCND1, CNOT11, UQCC6, TIA1, SLC25A30, REST,
FBXO28, FBXO9, CARTPT, COPZ1, AKAIN1, EXOSC1, COPS8, KIAA1217, SGO1, CACFD1, PUS7L, FCRL2, ZFP37, PKIB, PBX1, COG6, ACAT1, CILK1, SOAT1, HNRNPH1, CEP97, CNPY4, EXOC8, SIM1, NOVA1,
OSGIN2, SLFN11, JAK1, ZBED11, LY86, PCDH7, CLEC10A, RPE, HOXA1, SRP68, CD1C, SLC16A7, TMPO, ACBD3, TYRP1, DENND4A, ARL13B, AGXT2, KBTBD8, ZDHHC22, ANGPTL1, BRCC3, PLEKHA8, SESN1, FBXL7,
RHOA, CEP57L1, WDR81, TMEM143, FCGBP, AKIRIN1, BAIAP2L1, DCAF8L1, UBE2Q2, MRPL43, CSN1S1, ATXN10, SYNJ2, CCNI2, TIMM50, TSPAN14, PGP, RSPH9, DELE1, PHF3, ARMC9, PKHD1, HTR1F, TNFRSF11A, POLR3D,
PIKFYVE, TBX18, FOLR2, ANKRD34C, YIPF6, ECHDC3, LINC01465, RGS1, BCAN, GFM2, TMEM47, GCSH, LRRC19, ZEB1, FTO, LSM3, DDX4, CCDC110, RMP64, ADH1B, HNRNPH3, NABP1, MUL1, ZDHHC17, SORD,
MOXD1, OTP, CLEC2D, LHX9, TJAP1, OTX2, ZNF555, ERAP1, MPEG1, SLCO1A2, OR7D2, TPBG, CD164, MMS22L, SLC47A1, C2orf69, UMPS, EBF1, LRATD2, BAG2, RAB14, VPS54, HUWE1, TUBGCP3, FEZ1,
ZNF574, EXOG, ARHGAP18, ZNF462, AGMAT, SGTB, ZPLD1, KIF1C, MTRNR2L10, UCHL1, TRIM9, ERO1A, CCSER2, BEAN1, HHAT, GLYATL2, FAM89A, TDRD6, PPT1, TPK1, IGSF11, NDEL1, HIKESHI, MRPL16, DIPK2B,
FARP1, CCDC71L, RBM20, PFKFB2, ZNF280B, METTL13, EYA3, TET1, PRND, SAA2, ELF4, RIMBP2, RNF168, DSG3, DPYSL2, MRO, ZSCAN25, MTTP, ZSCAN26, MEF2A, SEPTIN10, ZNF84, DNAJB3P, FAM114A2, DPPA5,
PRKAB1, NUDT4, NEMP1, TM2D3, DISC1, DTX3L, BBS1, GABPB1, SNX1, CMPK1, PCED1B, ATP2B4, TMEM132E, CYP11B1, CHN2, MB21D2, LNX2, MREG, MRAP2, CDKN2B, ALDH1A3, DSG2, ASB15, CAAP1, KLHL25,
ZNF229, BPIFC, MXRA7, TSPAN3, TMEM185A, GATD1, ZNF24, NCOA7, CCNDBP1, SERINC5, ZNF521, OTC, BEST3, RAD51AP1, UNC5B, ASB16-AS1, RUNDC3B, WFDC13, TCEAL6, LIMA1, KBTBD3, FN1, THRAP3, TMED10, ATXN7L1,
OLFML2A, ITGB3, TCEAL5, TCEAL3, CEPT1, DLST, FAM229B, PRRC1, ASXL1, HADHB, CPLX4, PRH2, ARFGAP3, RAC1, POC5, E2F3, MIPOL1, TMPRSS13, RIOK1, UBE2L6, FBXO30, UBL3, SPIN1, FZD3, DNAJC19,
PRKD1, UBLCP1, ZNF83, PPP4R3A, PTPDC1, CSMD2, LY75-CD302, KRT32, DAZAP2, CDC42SE1, ANKH, PCMTD1, SERPINA1, LRP6, JAK2, ESRRG, CD302, HNRNPA1, COX6A1, STAT3

Link: http://www.targetscan.org/cgi-bin/targetscan/vert_70/targetscan.cgi?mirg=hsa-miR-4720-3p
